telomere capping
Candida dubliniensis CD36, Gene Ontology annotations

A process in which telomeres are protected from degradation and fusion, thereby ensuring chromosome stability by protecting the ends from both degradation and from being recognized as damaged DNA. May be mediated by specific single- or double-stranded telomeric DNA binding proteins.

Identifier: GO:0016233
Synonyms: telomere end protection
Parent terms: is a telomere maintenance
Aspect: biological process
Evidence codes: IEA electronic annotation

Genes annotated directly (1):
- TEN1 (Ten1p): acts upstream of or within, IEA
